nuclear type mitochondrial complex I deficiency 33
Mus musculus, Alliance of Genome Resources disease annotations

A nuclear type mitochondrial complex I deficiency that has material basis in homozygous or compound heterozygous mutation in the NDUFA6 gene on chromosome 22q13.2.

Identifier: DOID:0112097
Synonyms: MC1DN33
Parent terms: is a autosomal recessive disease; is a nuclear type mitochondrial complex I deficiency
Evidence codes: IEA electronic annotation

Associated genes (1):
- Ndufa6 (NADH:ubiquinone oxidoreductase subunit A6): implicated via orthology, IEA based on NDUFA6 (Hsa)
